COA3 (Homo sapiens): relations recorded in curated interaction databases

COA3 interacts with ATAD3A (IntAct) [PMID 26358295]; ATP5F1B (BioGRID) [PMID 31536960]; ATP5F1C (BioGRID) [PMID 31536960]; ATP5PB (BioGRID) [PMID 31536960]; ATP5PD (BioGRID) [PMID 31536960]; ATP5PO (BioGRID) [PMID 31536960]; ATP6V1A (BioGRID) [PMID 31536960]; C15orf48 (BioGRID) [PMID 27499296]; CANX (BioGRID) [PMID 31536960]; CHCHD10 (BioGRID) [PMID 27499296]; CLEC16A (BioGRID) [PMID 36538041]; CMC1 (IntAct/BioGRID) [PMID 23260140, 33961781]; COA1 (IntAct) [PMID 23260140]; COPS5 (BioGRID) [PMID 31950832]; COQ9 (BioGRID) [PMID 27499296]; COX11 (IntAct) [PMID 23260140]; COX14 (IntAct/BioGRID) [PMID 23260140, 33961781]; COX15 (IntAct) [PMID 23260140]; COX16 (IntAct) [PMID 23260140]; COX4I1 (IntAct/BioGRID) [PMID 23260140, 23362268, 25959673]; COX4I2 (BioGRID) [PMID 23362268]; COX5A (IntAct/BioGRID) [PMID 23260140, 23362268, 31536960]; COX5B (BioGRID) [PMID 33961781]; COX6A2 (IntAct) [PMID 23260140]; COX6C (IntAct) [PMID 23260140].
COA3 interacts with COX7A2 (BioGRID) [PMID 31536960]; COX7C (BioGRID) [PMID 31536960]; CUX1 (BioGRID) [PMID 33961781]; CXCL2 (BioGRID) [PMID 33961781]; CYB5A (BioGRID) [PMID 31536960]; CYC1 (BioGRID) [PMID 31536960]; DNAJA3 (BioGRID) [PMID 33957083]; DNAJB1 (IntAct) [PMID 23260140]; ECSIT (IntAct) [PMID 23260140]; EGFR (BioGRID) [PMID 28065597]; HADHA (BioGRID) [PMID 31536960]; HADHB (BioGRID) [PMID 31536960]; LMBR1L (BioGRID) [PMID 31073040]; LRPPRC (BioGRID) [PMID 23362268]; MAD2L2 (IntAct/BioGRID) [PMID 29656893]; MAVS (IntAct) [PMID 23260140]; MGST1 (BioGRID) [PMID 31536960]; MGST3 (BioGRID) [PMID 31536960]; MICOS10 (BioGRID) [PMID 31536960]; MOV10 (BioGRID) [PMID 22658674]; MT-CO1 (IntAct/BioGRID) [PMID 23260140, 23362268, 25959673]; MT-CO2 (IntAct/BioGRID) [PMID 23260140, 23362268, 25959673]; MT-CO3 (IntAct/BioGRID) [PMID 23260140, 23362268]; MTCH2 (BioGRID) [PMID 31536960]; NDUFA4 (BioGRID) [PMID 27499296, 31536960].
COA3 interacts with NDUFA8 (BioGRID) [PMID 31536960]; NDUFA9 (BioGRID) [PMID 23362268, 31536960]; NDUFAF1 (IntAct) [PMID 23260140]; NDUFB1 (BioGRID) [PMID 31536960]; NDUFB10 (BioGRID) [PMID 31536960]; NDUFB8 (BioGRID) [PMID 31536960]; NDUFC2 (IntAct) [PMID 23260140]; NDUFS1 (BioGRID) [PMID 31536960]; NDUFS2 (BioGRID) [PMID 31536960]; NDUFS3 (BioGRID) [PMID 31536960]; NDUFS7 (BioGRID) [PMID 31536960]; NDUFS8 (BioGRID) [PMID 31536960]; NDUFV1 (BioGRID) [PMID 23362268, 31536960]; NIPSNAP1 (BioGRID) [PMID 31536960]; OCIAD1 (BioGRID) [PMID 31536960]; OCIAD2 (IntAct) [PMID 23260140]; OGDH (BioGRID) [PMID 31536960]; OMA1 (IntAct) [PMID 23260140]; PCCB (BioGRID) [PMID 31536960]; PDHA1 (BioGRID) [PMID 31536960]; PDHB (BioGRID) [PMID 31536960]; PHB1 (BioGRID) [PMID 31536960]; PHB2 (BioGRID) [PMID 31536960]; PNKD (IntAct) [PMID 23260140]; RAB5IF (BioGRID) [PMID 31536960].
COA3 interacts with RDH13 (IntAct) [PMID 23260140]; SCCPDH (BioGRID) [PMID 31536960]; SFXN1 (IntAct) [PMID 23260140]; SFXN4 (IntAct) [PMID 23260140]; SLC25A11 (IntAct) [PMID 23260140]; SLC25A12 (IntAct) [PMID 23260140]; SLC25A24 (BioGRID) [PMID 31536960]; SLC25A3 (IntAct) [PMID 23260140]; SLC9A1 (BioGRID) [PMID 33961781]; SLIRP (BioGRID) [PMID 23362268]; SMIM20 (IntAct) [PMID 23260140]; SNX25 (BioGRID) [PMID 33961781]; SURF1 (IntAct/BioGRID) [PMID 23260140, 32877691]; TACO1 (IntAct) [PMID 23260140]; TAGLN (IntAct) [PMID 32774160]; TIMM21 (IntAct) [PMID 23260140]; TIMMDC1 (IntAct) [PMID 23260140]; TMEM177 (IntAct) [PMID 23260140]; TMEM223 (IntAct) [PMID 23260140]; TMEM70 (IntAct/BioGRID) [PMID 23260140, 32877691]; TOMM40 (BioGRID) [PMID 31536960]; TOMM5 (BioGRID) [PMID 31536960]; TUFM (BioGRID) [PMID 23362268]; UQCRC1 (BioGRID) [PMID 31536960]; UQCRC2 (BioGRID) [PMID 31536960].
COA3 interacts with UQCRQ (BioGRID) [PMID 31536960]; VAPB (BioGRID) [PMID 31536960]; VDAC2 (BioGRID) [PMID 31536960]; VDAC3 (BioGRID) [PMID 31536960]; ZRANB1 (BioGRID) [PMID 35944360].
COA3 is in a complex with CMC1 (CORUM) [PMID 23260140]; COA1 (CORUM) [PMID 23260140]; COX14 (CORUM) [PMID 23260140]; COX15 (CORUM) [PMID 23260140]; COX16 (CORUM) [PMID 23260140]; COX4I1 (CORUM) [PMID 23260140]; COX5A (CORUM) [PMID 23260140]; COX6C (CORUM) [PMID 23260140]; MT-CO1 (CORUM) [PMID 23260140]; MT-CO2 (CORUM) [PMID 23260140]; MT-CO3 (CORUM) [PMID 23260140]; SURF1 (CORUM) [PMID 23260140]; TIMM21 (CORUM) [PMID 23260140].